NUDT3 (Homo sapiens): relations recorded in curated interaction databases

NUDT3 interacts with A2ML1 (BioGRID) [PMID 33961781]; ACP3 (BioGRID) [PMID 33961781]; ALAS1 (IntAct/BioGRID) [PMID 21900206]; ALOX12B (BioGRID) [PMID 33961781]; AP1S2 (IntAct/BioGRID) [PMID 26496610]; APEX1 (IntAct/BioGRID) [PMID 21900206]; APOD (BioGRID) [PMID 33961781]; ARG1 (BioGRID) [PMID 33961781]; ARL6IP1 (IntAct/BioGRID) [PMID 21900206]; ASB13 (IntAct/BioGRID) [PMID 16169070, 21900206]; AZGP1 (BioGRID) [PMID 33961781]; BAIAP2L1 (BioGRID) [PMID 35831314]; CALML3 (BioGRID) [PMID 33961781]; CAPNS2 (BioGRID) [PMID 33961781]; CCL11 (IntAct/BioGRID) [PMID 21900206]; CHCHD3 (IntAct/BioGRID) [PMID 21900206]; CSTA (BioGRID) [PMID 33961781]; CTSH (BioGRID) [PMID 33961781]; CTSV (BioGRID) [PMID 33961781]; DBN1 (IntAct/BioGRID) [PMID 21900206]; DDIT4L (IntAct) [PMID 32296183]; DDR1 (IntAct/BioGRID) [PMID 21900206]; DDX39A (BioGRID) [PMID 32393512]; DNAJA1 (IntAct/BioGRID) [PMID 21900206]; EEF1G (IntAct/BioGRID) [PMID 21900206].
NUDT3 interacts with ELAVL1 (BioGRID) [PMID 19322201]; ENAH (BioGRID) [PMID 35831314]; FARS2 (HPRD) [PMID 16169070]; FOXK1 (BioGRID) [PMID 35831314]; FXYD3 (IntAct/BioGRID) [PMID 21900206]; GLUL (BioGRID) [PMID 33961781]; GM2A (BioGRID) [PMID 33961781]; GSDMA (BioGRID) [PMID 33961781]; HES1 (IntAct/BioGRID) [PMID 21900206]; HNRNPH1 (BioGRID) [PMID 26760575]; HSPA1A (BioGRID) [PMID 33961781]; HSPA1B (BioGRID) [PMID 33961781]; HSPA7 (BioGRID) [PMID 33961781]; IL36G (BioGRID) [PMID 33961781]; IMPA2 (BioGRID) [PMID 33961781]; IQCB1 (IntAct/BioGRID) [PMID 21565611]; ITFG1 (IntAct/BioGRID) [PMID 21900206]; IVL (BioGRID) [PMID 33961781]; JUP (BioGRID) [PMID 33961781]; KPRP (BioGRID) [PMID 33961781]; LCN2 (BioGRID) [PMID 33961781]; MAF1 (IntAct/BioGRID) [PMID 21900206]; MAPKAPK3 (BioGRID) [PMID 35831314]; MAPT (IntAct) [PMID 35063084]; MCM5 (IntAct/BioGRID) [PMID 21900206].
NUDT3 interacts with MEX3B (IntAct/BioGRID) [PMID 21900206]; MOV10 (BioGRID) [PMID 22658674]; MVK (BioGRID) [PMID 35831314]; NCCRP1 (BioGRID) [PMID 33961781]; NOTCH2NLA (BioGRID) [PMID 33961781]; NR2C1 (IntAct/BioGRID) [PMID 21900206]; NUDT10 (BioGRID) [PMID 33961781]; NUDT5 (IntAct/BioGRID) [PMID 21900206]; NXF1 (BioGRID) [PMID 22658674]; OAT (IntAct/BioGRID) [PMID 21900206]; PDCD5 (IntAct/BioGRID) [PMID 21900206]; PEX5 (IntAct/BioGRID) [PMID 21900206]; PITRM1 (BioGRID) [PMID 35831314]; POF1B (BioGRID) [PMID 33961781]; PRKD3 (IntAct/BioGRID) [PMID 21900206]; RAB17 (IntAct/BioGRID/HPRD) [PMID 16169070]; REEP5 (IntAct/BioGRID) [PMID 21900206]; RNASE7 (BioGRID) [PMID 33961781]; RNF126 (IntAct/BioGRID) [PMID 21900206]; ROGDI (BioGRID) [PMID 33961781]; RPL17 (IntAct/BioGRID) [PMID 21900206]; RPL8 (IntAct/BioGRID/HPRD) [PMID 16169070]; RPLP1 (IntAct/BioGRID/HPRD) [PMID 16169070, 21900206]; S100A2 (BioGRID) [PMID 33961781]; S100A7 (BioGRID) [PMID 33961781].
NUDT3 interacts with S100A7A (BioGRID) [PMID 33961781]; S100A8 (BioGRID) [PMID 33961781]; S100A9 (BioGRID) [PMID 33961781]; SDR9C7 (BioGRID) [PMID 33961781]; SERPINA3 (BioGRID) [PMID 33961781]; SERPINB13 (BioGRID) [PMID 33961781]; SERPINB3 (BioGRID) [PMID 33961781]; SERPINB4 (BioGRID) [PMID 33961781]; SERPINB7 (BioGRID) [PMID 33961781]; SH3GL3 (BioGRID) [PMID 33961781]; SOX30 (IntAct/BioGRID/HPRD) [PMID 16189514]; SPRR1A (BioGRID) [PMID 33961781]; SPRR1B (BioGRID) [PMID 33961781]; TGM1 (BioGRID) [PMID 33961781]; TNNT3 (IntAct/BioGRID) [PMID 21900206]; TRAF2 (HPRD) [PMID 16189514]; TUBA1A (IntAct/BioGRID) [PMID 21900206]; TUBGCP4 (IntAct/BioGRID) [PMID 21900206]; UBR1 (IntAct/BioGRID) [PMID 21900206]; VPS51 (IntAct/BioGRID) [PMID 21900206]; WARS1 (BioGRID) [PMID 35831314]; WDR74 (IntAct/BioGRID) [PMID 21900206]; XPNPEP1 (IntAct/BioGRID) [PMID 21900206]; YTHDF2 (BioGRID) [PMID 35831314].